Organism: Homo sapiens
Source: Orphanet rare diseases and associated genes

Associated genes (1):
- CLCNKB (chloride voltage-gated channel Kb): disease-causing germline mutation(s), PMID:24058621 PMID:17622951

Disease: Bartter syndrome type 3
A form of Bartter syndrome characterized by a later age at onset than the other types of Bartter syndrome, typically presenting beyond the first year of life with failure to thrive, hypokalemic and hypochloremic metabolic alkalosis, increased levels of plasma renin and aldosterone and low to normal blood pressure.
Identifier: ORPHA:93605
Parent terms: is a Bartter syndrome; is a Rare disorder potentially indicated for kidney transplant
